Organism: Mus musculus
Source: miEAA, KEGG mature

microRNAs (72):
mmu-miR-105, mmu-miR-10a-5p, mmu-miR-10b-5p, mmu-miR-1195, mmu-miR-1199-5p, mmu-miR-122-5p, mmu-miR-124-3p, mmu-miR-126a-5p, mmu-miR-129-1-3p, mmu-miR-129-2-3p, mmu-miR-150-5p, mmu-miR-15a-5p, mmu-miR-181a-5p, mmu-miR-1896, mmu-miR-24-3p, mmu-miR-26a-5p, mmu-miR-291a-3p, mmu-miR-291a-5p, mmu-miR-291b-5p, mmu-miR-294-3p, mmu-miR-295-3p, mmu-miR-297a-5p, mmu-miR-297b-3p, mmu-miR-298-5p, mmu-miR-302a-3p,
mmu-miR-302b-3p, mmu-miR-302d-3p, mmu-miR-3064-5p, mmu-miR-3082-5p, mmu-miR-3085-3p, mmu-miR-3089-5p, mmu-miR-3097-3p, mmu-miR-3110-5p, mmu-miR-329-3p, mmu-miR-338-3p, mmu-miR-339-5p, mmu-miR-340-5p, mmu-miR-342-3p, mmu-miR-3473d, mmu-miR-34b-5p, mmu-miR-362-3p, mmu-miR-363-5p, mmu-miR-377-3p, mmu-miR-425-5p, mmu-miR-466a-3p, mmu-miR-466d-3p, mmu-miR-466e-3p, mmu-miR-466f-3p, mmu-miR-466g, mmu-miR-466i-3p,
mmu-miR-466l-3p, mmu-miR-466n-3p, mmu-miR-466q, mmu-miR-467f, mmu-miR-467g, mmu-miR-509-5p, mmu-miR-5125, mmu-miR-5127, mmu-miR-541-5p, mmu-miR-664-3p, mmu-miR-669c-3p, mmu-miR-669m-3p, mmu-miR-674-5p, mmu-miR-7001-3p, mmu-miR-706, mmu-miR-709, mmu-miR-717, mmu-miR-743a-3p, mmu-miR-759, mmu-miR-7b-5p, mmu-miR-876-5p, mmu-miR-9-5p

microRNA set: Citrate cycle (TCA cycle)
